# receptor recycling

Organism: Homo sapiens
Source: miEAA, miRPathDB GO Biological process mature

microRNAs (2):
hsa-miR-4782-5p, hsa-miR-5706
